regulation of establishment of protein localization
Homo sapiens, Gene Ontology annotations

Any process that modulates the frequency, rate or extent of the directed movement of a protein to a specific location.

Identifier: GO:0070201
Synonyms: regulation of establishment of protein localisation
Parent terms: is a regulation of protein localization
Regulates: regulates establishment of protein localization
Child terms with annotated genes: regulation of protein transport (389); regulation of establishment of protein localization to chromosome (7); regulation of protein targeting (30); negative regulation of establishment of protein localization (114); positive regulation of establishment of protein localization (257)
Aspect: biological process
Further genes annotated only to more specific terms: 427
Evidence codes: IDA direct assay; IEA electronic annotation; IMP mutant phenotype; ISS sequence or structural similarity

Genes annotated directly (5):
- CEP290 (centrosomal protein 290): acts upstream of or within, IMP PMID:24421332
- CTSD (cathepsin D): involved in, IDA (has input CYCS; has end location cytosol) PMID:12107093
- KIAA0586 (KIAA0586): acts upstream of or within, IMP PMID:24421332
- OOEP (oocyte expressed protein): involved in, ISS
- SNAP25 (synaptosome associated protein 25): involved in, IEA
